# ERYTHROCYTE

Organism: Homo sapiens
Source: Enrichr library TISSUES Curated 2025
Set type: genes or proteins expressed in a tissue or cell type
Resource: https://tissues.jensenlab.org/Search

Genes (34):
- ACHE (acetylcholinesterase (Yt blood group))
- ADD1 (adducin 1)
- ADD2 (adducin 2)
- ALDH1A1 (aldehyde dehydrogenase 1 family member A1)
- ATP2B1 (ATPase plasma membrane Ca2+ transporting 1)
- ATP2B4 (ATPase plasma membrane Ca2+ transporting 4)
- BLVRB (biliverdin reductase B)
- CD44 (CD44 molecule (IN blood group))
- CD47 (CD47 molecule)
- CD58 (CD58 molecule)
- COMMD3-BMI1 (COMMD3-BMI1 readthrough)
- CTSE (cathepsin E)
- CYB5A (cytochrome b5 type A)
- CYB5R3 (cytochrome b5 reductase 3)
- DMTN (dematin actin binding protein)
- DPP3 (dipeptidyl peptidase 3)
- EPB41 (erythrocyte membrane protein band 4.1)
- EPB42 (erythrocyte membrane protein band 4.2)
- GATA1 (GATA binding protein 1)
- GFUS (GDP-L-fucose synthase)
- GLO1 (glyoxalase I)
- GLYAT (glycine-N-acyltransferase)
- GSR (glutathione-disulfide reductase)
- KIF20B (kinesin family member 20B)
- LANCL1 (LanC like glutathione S-transferase 1)
- PCMT1 (protein-L-isoaspartate (D-aspartate) O-methyltransferase)
- PGK1 (phosphoglycerate kinase 1)
- PLSCR1 (phospholipid scramblase 1)
- PRDX2 (peroxiredoxin 2)
- PRDX5 (peroxiredoxin 5)
- PUDP (pseudouridine 5'-phosphatase)
- SKP1 (S-phase kinase associated protein 1)
- STOM (stomatin)
- TPMT (thiopurine S-methyltransferase)
